Relations of Homo sapiens HKDC1 in curated interaction databases, through Pathway Commons

HKDC1 interacts with ADAM7 (BioGRID) [PMID 33961781]; BSG (BioGRID) [PMID 33961781]; CA10 (BioGRID) [PMID 33961781]; CA6 (BioGRID) [PMID 33961781]; CD3G (BioGRID) [PMID 33961781]; CD83 (BioGRID) [PMID 33961781]; CST11 (BioGRID) [PMID 33961781]; CST5 (BioGRID) [PMID 33961781]; CUL4A (BioGRID) [PMID 32235678]; DHDH (BioGRID) [PMID 33961781]; DNAJA1 (BioGRID) [PMID 33961781]; EGFR (BioGRID) [PMID 25754235]; FBP1 (BioGRID) [PMID 32041737]; GML (BioGRID) [PMID 33961781]; H2BC9 (IntAct/BioGRID) [PMID 30021884]; HK1 (IntAct/BioGRID) [PMID 28514442, 33961781]; HK3 (IntAct/BioGRID) [PMID 28514442, 33961781]; HNRNPH1 (BioGRID) [PMID 26760575]; HSCB (IntAct/BioGRID) [PMID 28380382]; KIF23 (BioGRID) [PMID 31586073]; KLRB1 (BioGRID) [PMID 33961781]; LARS2 (IntAct/BioGRID) [PMID 30021884]; LDLRAD1 (BioGRID) [PMID 33961781]; LSM7 (BioGRID) [PMID 33961781]; LYZL6 (BioGRID) [PMID 33961781].
HKDC1 interacts with MAP1B (BioGRID) [PMID 35777956]; MAPK4 (BioGRID) [PMID 33961781]; MCFD2 (BioGRID) [PMID 33961781]; NOS2 (BioGRID) [PMID 23438482]; OXCT2 (BioGRID) [PMID 33961781]; PBXIP1 (BioGRID) [PMID 33961781]; PPP2R2B (BioGRID) [PMID 33961781]; RAMP3 (BioGRID) [PMID 33961781]; RPS27 (BioGRID) [PMID 33961781]; SALL2 (BioGRID) [PMID 33961781]; SDC2 (BioGRID) [PMID 33961781]; SNX21 (BioGRID) [PMID 33961781]; SPRYD7 (BioGRID) [PMID 33961781]; TMEM25 (BioGRID) [PMID 33961781]; UCN3 (BioGRID) [PMID 33961781]; VSTM1 (BioGRID) [PMID 33961781]; WFDC11 (BioGRID) [PMID 33961781]; ZRANB1 (BioGRID) [PMID 35944360].